Disease: Marles Greenberg Persaud Syndrome
Species: Homo sapiens
Database: Rat Genome Database disease ontology annotations
Identifier: DOID:9003259
Synonyms: Manitoba Oculotrichoanal Syndrome; Manitoba Trichoanal syndrome; Marles syndrome; MOTA; OCULOTRICHOANAL SYNDROME
Parent terms: is a coloboma; is a syndrome; is a Hypertelorism; is a Multiple Abnormalities
Evidence codes: EXP inferred from experiment; IAGP association of genotype and phenotype; ISO sequence orthology

Genes annotated directly (1):
- FREM1 (FRAS1 related extracellular matrix 1): EXP from CTD PMID:23221805; IAGP from ClinVar; IAGP from OMIM; 6 more
